regulation of immune effector process
Homo sapiens, Harmonizome dataset GO Biological Process Annotations 2025

Any process that modulates the frequency, rate, or extent of an immune effector process. (Gene Ontology, GO_0002697)

Link: http://amigo.geneontology.org/amigo/term/GO:0002697
Set type: biological process
Association: gene-biological process associations from curated gene annotations
Measurement: association by literature curation

Genes (15):
- C1QBP (complement C1q binding protein)
- C4BPA (complement component 4 binding protein alpha)
- C4BPB (complement component 4 binding protein beta)
- CD55 (CD55 molecule (Cromer blood group))
- CD59 (CD59 molecule (CD59 blood group))
- CFH (complement factor H)
- CR1L (complement C3b/C4b receptor 1 like)
- FCGR2B (Fc gamma receptor IIb)
- HLA-DRA (major histocompatibility complex, class II, DR alpha)
- HLA-DRB1 (major histocompatibility complex, class II, DR beta 1)
- IRF4 (interferon regulatory factor 4)
- PHB2 (prohibitin 2)
- S100A9 (S100 calcium binding protein A9)
- SUSD4 (sushi domain containing 4)
- ZNF683 (zinc finger protein 683)
